Organism: Escherichia coli K-12
Source: Gene Ontology annotations
Aspect: biological process
Evidence codes: IBA biological aspect of ancestor; IDA direct assay

Genes annotated directly (1):
- xapA (xanthosine phosphorylase): involved in, IDA PMID:15808857; IDA PMID:17151449; IDA PMID:3042752; IBA

GO term: inosine catabolic process
The chemical reactions and pathways resulting in the breakdown of inosine, hypoxanthine riboside, a nucleoside found free but not in combination in nucleic acids except in the anticodons of some tRNAs.
Identifier: GO:0006148
Synonyms: inosine breakdown; inosine catabolism; inosine degradation
Parent terms: is a inosine metabolic process; is a purine ribonucleoside catabolic process
